Organism: Homo sapiens
Source: Gene Ontology annotations
Aspect: molecular function
Evidence codes: IDA direct assay

Genes annotated directly (1):
- HDAC3 (histone deacetylase 3): enables, IDA PMID:34545082

GO term: histone isonicotinyllysine deisonicotinylase activity
Catalysis of the reaction: N(6)-isonicotinyl-L-lysyl-[protein] + H2O = isonicotinate + L-lysyl-[protein].
Identifier: GO:0140229
Parent terms: is a histone modifying activity
